Transcription factor: FOXJ3 (forkhead box J3)
Species: Homo sapiens
Database: ChEA3 tissue library, lymphatic
Content: genes co-expressed with the factor in samples of this tissue

Co-expressed genes (300):
RNF38 MED1 CCSER2 ATXN7L1 WDR44 ZNF507 GPATCH8 ATXN1L TNIK RFX7 RBM27 SMC5 SENP1 BRD3 EMSY CNNM4 KPNA1 FRS2 TAB2 ZBTB11 RALGAPB NUP153 EFCAB14 PIGCP1 WAC
KDM3A BICRAL ZCCHC2 BRAP ZDHHC2 SIN3A TERF1 EPC2 PRRC2C JMY QRICH1 PRP4K LINS1 KAT6A BRD10 ZNF609 RP11-244H3.4 ZNF398 TCF20 ZNF510 EPB41 NIPBL ELF1 SRRM1 SIK3
ZNF548 BCLAF1 WDR20 DCAF17 PABPC1 BRPF3 ATXN7 HELB MLLT10 CHD2 RSBN1 ZNF621 KANSL1 P2RY10 ST7L AP3M1 MBNL1 IKZF5 TESK2 ICE1 SEC24B PPP2R5C ZNF33A NAA16 CTD-2010I16.1
XPO4 TRAV12-1 ATP11B NUP98 SLAIN1 FOXJ2 CASC3 ZMYM5 TRAV29DV5 WIPF1 SECISBP2L ZNF836 CSGALNACT2 KDM2A SCAF8 DCAF16 SP1 ATMIN ASB7 ZBTB14 ZNF184 PHC3 FAM222B MED13 SP3
ZNHIT6 SFMBT1 MEX3C TOPORS SLAIN2 CMIP ITCH KDM3B HNRNPUL1 PTPRC LIG3 RP11-213G2.3 ZNF649 KMT2E RICTOR PHF3 ABLIM1 MAPK1IP1L GATAD2B ANKHD1-EIF4EBP3 SP2 KMT5B ATXN2 NELL2 ARID4B
ZBTB33 PRORP ZBTB5 YTHDC1 SWT1 G3BP2 SLC38A1 CEP95 ZFR PHF12 MYSM1 KMT2A RBL2 BLOC1S5 TRAV38-2DV8 MSN LPIN2 PUM2 ANKRD17 ZNF623 SP4 HP1BP3 TRBV24-1 KCNA3 TMEM39A
SLC4A7 DDX18 EML4 PRDM4 GVQW1 SPMIP8 PRPS1P2 DUSP18 IKZF1 MGAT4A OXSR1 CCNT2 CDKN1B MBLAC2 PHIP ETV3 TUT4 PABIR1 PPP4R1L TRAV39 SETD2 FNBP4 ZBTB25 CDC42SE2 MPHOSPH8
TRAPPC10 TAF3 ZCCHC8 CCDC174 RAB8B ZNF619 SLFN5 STX2 HMGXB4 CCNT1 CNOT6L HOMEZ CRNKL1 AMIGO1 RFX3 ZNF317 RELA ELF4 PIBF1 RNF125 PTBP3 KDM4C PIK3R1 PIAS1 MECP2
CEP97 ARPP19 TRIM44 TPM3P9 ZNF134 SMG7 VN1R83P RP3-382I10.7 SMAD3 NCOA2 AMZ2 XRN1 TRAF6 SCAF11 TCEANC2 POLR2M CYLD TP53BP2 ZNF236 SERTAD2 PACS1 ZHX2 ZSCAN12 BAZ1B BRAF
RP11-632K20.7 ANKRD12 ZNF142 TCAF2 DCAF5 SAP130 TYW5 USP37 TPT1P10 BBX LPIN1 RALGAPA1 USP47 BPTF N4BP1 PIP4K2A FLACC1 RP11-835E18.4 TTC22 SART3 ZNF597 ARID4A KRR1 DGKE SYNJ1
PPP1R15B CXCR4 PIK3C3 CYP2F2P SF3A1 CHIC1 PPM1B ATF1 CNOT1 ZNF207 SLC67A2 POM121C GPR155 RBM25 BAZ1A CASP2 ANKHD1 NIPAL3 TCERG1 TSC1 LY9 GNA13 ZNF175 ALMS1 CXorf65
ETS1 CEP85L GPBP1 EPG5 CHM THUMPD1 AP1G1 TRAV12-3 ZNF880 TRAT1 PHKA1P1 SMARCC2 CCL7 IL7R SARAF ARID1A ARMC8 MED23 SPOCK2 WDR48 DDX59 TRIM62 NUCLEOLIN DDX46 RBM33
